Gene set: Abnormal T Cell Differentiation MP:0002145
Species: Mus musculus
Database: Enrichr library MGI Mammalian Phenotype Level 4 2024
Set type: genes associated with a phenotype
Resource: http://www.informatics.jax.org/

Genes (106):
- Ccr9 (C-C motif chemokine receptor 9)
- Aff1 (AF4/FMR2 family, member 1)
- Agtpbp1 (ATP/GTP binding protein 1)
- Atm (ataxia telangiectasia mutated)
- Bad (BCL2-associated agonist of cell death)
- Bcl10 (B cell leukemia/lymphoma 10)
- Bcl11a (BCL11 transcription factor A)
- Bcl11b (B cell leukemia/lymphoma 11B)
- Bcl2 (B cell leukemia/lymphoma 2)
- Cadm1 (cell adhesion molecule 1)
- Cbfb (core binding factor beta)
- Cbl (Cbl proto-oncogene)
- Cd247 (CD247 antigen)
- Cd3e (CD3 antigen, epsilon polypeptide)
- Cd3g (CD3 antigen, gamma polypeptide)
- Cd4 (CD4 antigen)
- Cd40lg (CD40 ligand)
- Cd79a (CD79A antigen (immunoglobulin-associated alpha))
- Cdk6 (cyclin dependent kinase 6)
- Ciita (class II transactivator)
- Ctsl (cathepsin L)
- Cux1 (cut-like homeobox 1)
- Cxcr4 (C-X-C motif chemokine receptor 4)
- Dck (deoxycytidine kinase)
- Dock8 (dedicator of cytokinesis 8)
- E2f2 (E2F transcription factor 2)
- Elf4 (E74 like ETS transcription factor 4)
- Fasl (Fas ligand)
- Fas (Fas cell surface death receptor)
- Fbxo7 (F-box protein 7)
- Foxn1 (forkhead box N1)
- Foxp3 (forkhead box P3)
- Gata3 (GATA binding protein 3)
- Gfi1 (growth factor independent 1 transcription repressor)
- Havcr1 (hepatitis A virus cellular receptor 1)
- HLA-DQB1
- Hnrnpll (heterogeneous nuclear ribonucleoprotein L-like)
- Icosl (icos ligand)
- Ikzf1 (IKAROS family zinc finger 1)
- Il21 (interleukin 21)
- Il5ra (interleukin 5 receptor, alpha)
- Il6 (interleukin 6)
- Il6st (interleukin 6 signal transducer)
- Il7r (interleukin 7 receptor)
- Inpp5d (inositol polyphosphate-5-phosphatase D)
- Itgb2 (integrin beta 2)
- Jak1 (Janus kinase 1)
- Jak3 (Janus kinase 3)
- Kdelr1 (KDEL (Lys-Asp-Glu-Leu) endoplasmic reticulum protein retention receptor 1)
- Kit (Kit proto-oncogene receptor tyrosine kinase)
- Lat (linker for activation of T cells)
- Lck (lck proto-oncogene, Src family tyrosine kinase)
- Lcp2 (lymphocyte cytosolic protein 2)
- Lig4 (ligase IV, DNA, ATP-dependent)
- Lmbr1l (limb region 1 like)
- Lrrc8a (leucine rich repeat containing 8A VRAC subunit A)
- Lyl1 (lymphoblastomic leukemia 1)
- Malt1 (MALT1 paracaspase)
- Marchf1 (membrane associated ring-CH-type finger 1)
- Mmp19 (matrix metallopeptidase 19)
- Myb (Myb proto-oncogene, transcription factor)
- Nfkb2 (nuclear factor of kappa light polypeptide gene enhancer in B cells 2, p49/p100)
- Notch1 (notch 1)
- Id3 (inhibitor of DNA binding 3)
- Pgm3 (phosphoglucomutase 3)
- Phf20 (PHD finger protein 20)
- Pik3cg (phosphatidylinositol-4,5-bisphosphate 3-kinase catalytic subunit gamma)
- Pole4 (polymerase (DNA-directed), epsilon 4 (p12 subunit))
- Ppp3cb (protein phosphatase 3, catalytic subunit, beta isoform)
- Prkdc (protein kinase, DNA activated, catalytic polypeptide)
- Psmb11 (proteasome (prosome, macropain) subunit, beta type, 11)
- Ptcra (pre T cell antigen receptor alpha)
- Ptpn2 (protein tyrosine phosphatase, non-receptor type 2)
- Ptpn22 (protein tyrosine phosphatase, non-receptor type 22 (lymphoid))
- Ptpn6 (protein tyrosine phosphatase, non-receptor type 6)
- Ptpn9 (protein tyrosine phosphatase, non-receptor type 9)
- Ptprc (protein tyrosine phosphatase receptor type C)
- Rag1 (recombination activating 1)
- Rasgrp1 (RAS guanyl releasing protein 1)
- Rel (Rel proto-oncogene, NFKB subunit)
- Rorc (RAR-related orphan receptor gamma)
- Rpl22 (ribosomal protein L22)
- Runx1 (runt related transcription factor 1)
- Satb1 (special AT-rich sequence binding protein 1)
- Snai2 (snail family zinc finger 2)
- Socs1 (suppressor of cytokine signaling 1)
- Spi1 (Spi-1 proto-oncogene)
- Stat1 (signal transducer and activator of transcription 1)
- Stat2 (signal transducer and activator of transcription 2)
- Stk4 (serine/threonine kinase 4)
- Tcf12 (transcription factor 12)
- Tcf4 (transcription factor 4)
- Tcf7 (transcription factor 7, T cell specific)
- Tespa1 (thymocyte expressed, positive selection associated 1)
- Tfap4 (transcription factor AP4)
- Themis (thymocyte selection associated)
- Traf3ip3 (TRAF3 interacting protein 3)
- Trp53bp1 (transformation related protein 53 binding protein 1)
- Vav1 (vav guanine nucleotide exchange factor 1)
- Xrcc5 (X-ray repair complementing 5)
- Xrcc6 (X-ray repair cross complementing 6)
- Zap70 (zeta-chain (TCR) associated protein kinase)
- Zbtb1 (zinc finger and BTB domain containing 1)
- Zbtb7b (zinc finger and BTB domain containing 7B)
- Zeb1 (zinc finger E-box binding homeobox 1)
- Zfp335 (zinc finger protein 335)
